Gene set: meiotic cell
Species: Homo sapiens
Database: Harmonizome dataset TISSUES Text-mining Tissue Protein Expression Evidence Scores
Description: A cell that undergoes meiosis: the cellular process that results in the number of chromosomes in gamete-producing cells being reduced to one half and that involves a reduction division in which one of each pair of homologous chromosomes passes to each daughter cell and a mitotic division. (BRENDA Tissue and Enzyme Source Ontology, BTO_0000845)
Set type: tissue
Association: protein-tissue associations from automated text-mining of biomedical literature
Measurement: association by text-mining

Genes (305):
SPO11 RAD51 DMC1 SYCP3 SYCP1 MLH3 CDC40 MLH1 TEX12 TRIP13 RAD50 SMC1B RAD52 MRE11 MEIG1 SUN1 EXO1 FAM9B MND1 MYO16 FAM9A STRA8 KLHL8 FANCM FAM9C
NEK2 HUS1B ALKBH5 MACROH2A1 RPS6KA2 STAG3 DDX4 HFM1 SYCE2 DNA2 MSH4 SMC5 RBM44 REC8 MUS81 SDAD1 CCP110 SMC2 RPS6KA3 MAU2 RAD9B EME1 BRCA1 CCNA1 H3-7
H3-3B H3-3A NUP54 POLA1 ALG11 SPACA1 SUN5 PGK2 GTSF1 PRM1 NUMA1 BRCA2 GGNBP1 POLM RAD21 MSH2 BRDT ANAPC10 DNAJB6 PELO CCNB1IP1 SYCP2 ANKRD17 MINK1 NASP
FBXO43 HJURP CDC20 REV3L MAK ESPL1 NIPBL NCAPD3 PEX13 PEX3 ATM SMC3 SGO2 KIF1B H2AC7 H2AC14 H2AC12 H2AJ LIG1 MACROH2A2 ESCO1 H2AC17 H2AB2 H2AB1 H2AZ2
H2AC11 NCAPD2 SMC6 RNF139 H2AC8 DAZL H2AC4 MCC PALB2 AKAP11 H2AC20 H2AC18 H2AC19 DLGAP1 SUMO1 RAD54B H2AX ESCO2 LIG4 PRM2 RTEL1 DDX25 SLC25A31 DAZAP1 SUMO3
NPM2 EXOSC8 RPA1 LDHC SUMO2 C11orf58 ATR PSMB9 ACR MSH5 PRDM9 DBF4 AVEN PLA2G2C RBMY1A1 CSMD1 PCNA MCM8 SMC1A AJUBA CREM HUS1 YBX2 AFF1 MAD2L1
RND2 SETX SPEG CENPC POLE RACGAP1 FMN2 PEX14 SMCP ZNF266 FUT3 TSNAX ZFP42 FEN1 VARS1 MORF4 VRK1 CENPS E2F6 PIWIL1 POLH BLM BUB3 POLD1 PLCZ1
CDK1 TOP3A UTF1 H4C2 H4C1 H4C6 H4C3 H4C5 H4C9 H4C15 H4C14 H4C12 H4C11 H4C8 H4C4 H4C13 H4C16 CDK2 RAD9A ANLN CBX3 CDC7 RDH5 RPS6 INCENP
PEX19 GGN NOBOX LMNB2 DRD4 H1-6 CDC5L LIG3 PDZD4 DHH MYH10 CCNH PISD PHLDA1 AURKB DAZ1 CNOT1 TUBA1A MYBL1 SCARF1 UBE2N DNMT3L SHOX LDB1 DAZ2
RAD51C UHRF1 JUND CELF1 RARG PLXNA1 PTCH2 JPT1 SMARCA4 SMARCA2 SGO1 STAP2 HMGB3 PLK1 NFKB2 PMS1 KIF5B MDC1 CDKN2D HSF2 HDGF SNAP25 TCEA1 KLHL2 NUP98
XRCC4 DNTT HSPA4 BRD4 FBLL1 PCNT DBT PRP4K TLK1 CYP26B1 TARBP2 ACRV1 MAGEA4 RAE1 STK4 FLI1 PARG RXFP1 CDK7 ALPG ALPL ALPP CSN2 MOGS MON1A
PTPN13 MAP4K5 DHODH PRKD3 ROS1 HMGA2 PLK4 ERCC5 SLX4 FBXW7 HNRNPA1 DNM1L ARHGAP1 ACSL1 GLI1 LGALS3BP FSHB FANCD2 ASXL1 CA8 PEX12 MNT GUK1 YY1 CHRFAM7A
PDHA1 MECOM KLF10 STAR SRY
